Junctional Epidermolysis Bullosa 3A, Intermediate
Rattus norvegicus, Rat Genome Database disease ontology annotations

Identifier: DOID:9001267
Synonyms: intermediate junctional epidermolysis bullosa 3A; JEB3A; Junctional Epidermolysis Bullosa 3A, Generalized Intermediate; Junctional Epidermolysis Bullosa 3A, Non-Herlitz Type
Parent terms: is a junctional epidermolysis bullosa non-Herlitz type
Evidence codes: ISO sequence orthology

Genes annotated directly (1):
- Lamc2 (laminin subunit gamma 2): ISO from OMIM; ISO from ClinVar PMID:11564184
